presumptive blood
Danio rerio, Alliance of Genome Resources curated wild-type expression

Presumptive structure fated to become blood. Determined by marker expression.

Identifier: ZFA:0000568
Parent terms: is a presumptive structure
Aspect: zebrafish anatomy

Genes expressed here (22):
- aco1 (aconitase 1, soluble): (Segmentation:14-19 somites, RNA in situ) PMID:16110529; (Segmentation:20-25 somites, RNA in situ) PMID:16110529; 1 more
- cahz (carbonic anhydrase): (Segmentation:20-25 somites, RNA in situ)
- cela1.3 (chymotrypsin like elastase family member 1, tandem duplicate 3): (Segmentation:20-25 somites, RNA in situ)
- cpox (coproporphyrinogen oxidase): (Segmentation:14-19 somites, RNA in situ); (Segmentation:5-9 somites, RNA in situ); 1 more
- dact2 (dishevelled binding antagonist of beta catenin 2): (Segmentation:5-9 somites, RNA in situ) PMID:15459392
- fev (FEV transcription factor, ETS family member): (Segmentation:20-25 somites, RNA in situ) PMID:17304529
- gata1a (GATA binding protein 1a): (Gastrula:Bud, RNA in situ) PMID:16775002; (Segmentation:1-4 somites, RNA in situ) PMID:11291860; 9 more
- gata2a (GATA binding protein 2a): (Segmentation:14-19 somites, RNA in situ) PMID:15890331; (Gastrula:75%-epiboly, RNA in situ) PMID:15604098
- glulb (glutamate-ammonia ligase (glutamine synthase) b): (Segmentation:14-19 somites, RNA in situ); (Segmentation:20-25 somites, RNA in situ)
- hbaa1 (hemoglobin, alpha adult 1): (Segmentation:20-25 somites, RNA in situ)
- hbae1.1 (hemoglobin, alpha embryonic 1.1): (Segmentation:20-25 somites, RNA in situ); (Segmentation:14-19 somites, RNA in situ)
- hbae3 (hemoglobin alpha embryonic-3): (Segmentation:14-19 somites, RNA in situ); (Segmentation:20-25 somites, RNA in situ)
- hbbe3 (hemoglobin beta embryonic-3): (Segmentation:20-25 somites, RNA in situ) PMID:16532340
- ireb2 (iron responsive element binding protein 2): (Segmentation:20-25 somites, RNA in situ) PMID:16110529; (Segmentation:10-13 somites, RNA in situ) PMID:16110529; 1 more
- prdx2 (peroxiredoxin 2): (Segmentation:20-25 somites, RNA in situ)
- snx5 (sorting nexin 5): (Segmentation:20-25 somites, RNA in situ) PMID:16857196
- spi1b (Spi-1 proto-oncogene b): (Segmentation:14-19 somites, RNA in situ) PMID:15890331
- tal1 (T-cell acute lymphocytic leukemia 1): (Segmentation:14-19 somites, RNA in situ) PMID:15774722
- tfr1a (transferrin receptor 1a): (Segmentation:14-19 somites, RNA in situ) PMID:15563524; (Segmentation:20-25 somites, RNA in situ) PMID:15563524
- urod (uroporphyrinogen decarboxylase): (Segmentation:20-25 somites, RNA in situ)
- znfl2a (zinc finger-like gene 2a): (Segmentation:10-13 somites, RNA in situ) PMID:16532340; (Segmentation:20-25 somites, RNA in situ) PMID:16532340; 1 more
- znfl2b (zinc finger-like gene 2b): (Segmentation:20-25 somites, RNA in situ) PMID:16532340
